cerebral aqueductal stenosis
Mus musculus, Mouse Genome Informatics, Mammalian Phenotype annotations of single-gene genotypes

abnormal narrowing or constriction of the cerebral aqueduct that blocks the flow of cerebrospinal fluid (CSF) in the ventricular system

Identifier: MP:0002958
Synonyms: aqueduct of midbrain stenosis; aqueduct of Sylvius stenosis; aqueductal stenosis; cerebral aqueduct stenosis; mesencephalic duct stenosis; stenosis of midbrain cerebral aqueduct
Parent terms: is a obstructive hydrocephaly; is a abnormal cerebral aqueduct morphology

Genes whose perturbation gives this phenotype (12):
- Bicd2 (BICD cargo adaptor 2): Bicd2<tm1.1Hgrd>/Bicd2<tm1.1Hgrd> PMID:24614806
- Ccdc85c (coiled-coil domain containing 85C): Ccdc85c<hhy>/Ccdc85c<hhy> PMID:15283996
- Cfap206 (cilia and flagella associated protein 206): Cfap206<tm1.2Gos>/Cfap206<tm1.2Gos> PMID:32376681
- hy1 (hydrocephalus 1): hy1/hy1
- Katnip (katanin interacting protein): Katnip<Gt(RRG309)Byg>/Katnip<Gt(RRG309)Byg> PMID:26714646
- oh (obstructive hydrocephalus): oh/oh PMID:4116482
- Rfx4 (regulatory factor X, 4 (influences HLA class II expression)): Rfx4<Tg(Myh6-CYP2J2)Tr5Dcz>/Rfx4<+> PMID:12925582
- Rnd3 (Rho family GTPase 3): Rnd3<Gt(IST12405G10)Tigm>/Rnd3<Gt(IST12405G10)Tigm> PMID:23630292
- Smarcb1 (SWI/SNF related BAF chromatin remodeling complex subunit B1): Smarcb1<em1Koke>/Smarcb1<em1Koke> PMID:37219662
- Sptan1 (spectrin alpha, non-erythrocytic 1): Sptan1<Gt(RRQ171)Byg>/Sptan1<Gt(RRQ171)Byg> PMID:22159418
- Trim71 (tripartite motif-containing 71): Trim71<em1Ktka>/Trim71<+> PMID:35379995
- Ulk4 (unc-51-like kinase 4): Ulk4<tm1a(KOMP)Wtsi>/Ulk4<tm1a(KOMP)Wtsi> PMID:27445138
